# malignant renovascular hypertension

Organism: Mus musculus
Source: Alliance of Genome Resources disease annotations
Evidence codes: IEA electronic annotation

Associated genes (3):
- Nherf1 (NHERF family PDZ scaffold protein 1): marker via orthology, IEA based on Nherf1 (Rno)
- Prkg2 (protein kinase, cGMP-dependent, type II): marker via orthology, IEA based on Prkg2 (Rno)
- Slc9a3 (solute carrier family 9 (sodium/hydrogen exchanger), member 3): marker via orthology, IEA based on Slc9a3 (Rno)

Identifier: DOID:13730
Parent terms: is a malignant hypertensive renal disease; is a malignant secondary hypertension
